HOXB13 (Homo sapiens): relations recorded in MSigDB transcription factor motif sets

HOXB13 has its expression controlled by FOXO4; HAND1; NR6A1; PAX4; STAT3.